Organism: Homo sapiens
Source: ChEA3, literature ChIP-seq library
Content: genes bound by the factor in one published ChIP-seq study

Putative targets (1523):
ABCA3 ABCB6 ABCB9 ABCF3 ABHD3 ABHD5 ABTB2 ACACA ACAD10 ACADM ACAP2 ACBD5 ACER3 ACOT13 ACP1 ACP2 ACTN3 ACTR10 ACTR1A ADAM15 ADAM17 ADAMTSL4 ADAT2 ADCK5 ADCY3
ADD1 ADGRG6 ADI1 ADIPOR2 ADNP ADRM1 AGBL5 AGFG1 AGL AGO2 AHCYL1 AHSA2P AIMP2 AKAP10 AKAP8 AKIRIN1 AKR1B1 AKTIP ALAS1 ALCAM ALDH3A2 ALDOA ALG3 ALKBH2 ALKBH3
ALKBH5 ALOXE3 AMDHD2 AMN1 AMZ2 ANKFY1 ANKMY2 ANKRD13D ANKRD16 ANKRD26 ANKRD52 ANXA11 AP2A1 AP2A2 AP5Z1 API5 APOM AQP11 ARF3 ARF6 ARFIP2 ARFRP1 ARHGDIA ARHGEF12 ARHGEF17
ARID2 ARIH1 ARL1 ARL15 ARL16 ARL3 ARL6IP1 ARMC6 ARPC1A ARPC5L ARRB1 ARRDC2 ARV1 ASAP2 ASB13 ASF1B ASH1L ASPSCR1 ASXL1 ASXL2 ATG12 ATG16L2 ATG4D ATIC ATL2
ATP11B ATP23 ATP2A2 ATP5F1E ATP5ME ATP6AP1L ATP6V0A1 ATP9B ATXN2L AURKA AURKAIP1 AVPI1 B3GALT4 B3GAT3 B3GLCT B4GALT3 B4GALT5 B4GALT7 BABAM2 BACH1 BAD BAIAP2L1 BANP BAX BCAR3
BCL2L1 BECN1 BICC1 BICD2 BICRAL BIRC6 BLMH BLTP2 BMPR1A BMS1 BOD1L1 BOLA1 BOP1 BPTF BRAP BRD9 BTBD10 BTF3 BUB3 BUD13 BYSL C2CD3 C8G CA10 CALM2
CALM3 CAMK1D CAMSAP2 CANT1 CANX CAPN7 CAPNS1 CASKIN2 CATSPERD CAVIN3 CBFB CBLL1 CBX3 CC2D1A CCDC107 CCDC127 CCDC137 CCDC142 CCDC40 CCDC43 CCDC47 CCDC57 CCDC59 CCDC83 CCDC85B
CCDC87 CCDC90B CCDC92 CCDC97 CCN3 CCND3 CCNF CCR10 CCS CCT2 CD320 CD47 CDC34 CDC42EP4 CDCA3 CDCA5 CDCA7 CDCA7L CDK1 CDK13 CDK17 CDK19 CDK2AP2 CDK3 CDK4
CDK5RAP1 CDKN2AIP CDT1 CEBPA CEBPB CENPB CEP250 CEP57 CEP95 CES2 CHD1L CHD9 CHKA CHMP1A CHMP2A CHMP4A CHMP4B CHPF CHRAC1 CHST11 CIAO2B CIAPIN1 CIPC CITED2 CKAP4
CKS2 CLCN2 CLCN6 CLCN7 CLDN1 CLDN6 CLEC16A CLOCK CLTB CLTC CMTR1 CNIH1 CNNM2 CNOT2 CNOT3 CNPY4 CNTD1 COG1 COG8 COMMD3 COMMD5 COMMD7 COMTD1 COP1 COPS7B
COQ9 CORO1C CORO7 COX20 CPEB2 CPEB3 CPSF1 CPSF3 CPSF6 CREB3 CREB3L4 CREBZF CRELD1 CRIM1 CRIPT CRY1 CSF3 CSGALNACT2 CSNK1A1 CSNK1G2 CSRP2 CSTB CSTF1 CTBP1 CTDNEP1
CTDSP1 CTNS CTSC CUL4A CUL9 CYB561 CYC1 CYP1B1 CYTH1 CYTH2 CYTH3 DALRD3 DAPK3 DAZAP1 DBNL DCAF10 DCAF6 DCAF8 DCBLD2 DCP1A DCUN1D1 DDB1 DDIT4 DDX20 DDX5
DDX50 DDX51 DDX54 DDX55 DEDD2 DEF6 DENND2A DENND3 DENR DERL2 DGAT1 DGAT2 DIDO1 DIP2A DLAT DLG4 DLL4 DLSTP1 DMAC2L DNAH2 DNAJB1 DNAJC27 DNAJC5 DNMBP DNMT1
DNMT3A DNTTIP1 DNTTIP2 DOCK5 DOHH DPF2 DPH3 DPH7 DPY19L4 DPY30 DRC10 DRC9 DSCC1 DTNB DUSP1 DUSP12 DUSP14 DUSP22 DUSP4 DVL2 DYNC1LI1 DYNC1LI2 DYNLL1 DYNLL2 DYNLT2
DYNLT2B E2F4 E2F6 E2F7 ECE2 ECH1 EDC4 EDEM2 EEF1A1 EEF1AKMT1 EEF1D EEPD1 EIF2B1 EIF2B4 EIF3B EIF3G EIF4A2 EIF4H EIF6 EIPR1 ELAC2 ELMOD3 ELOB EMC1 EMC6
EME1 EME2 ENC1 ENDOD1 ENO1 EPAS1 EPHA2 EPHA4 EPN1 EPS8L2 ERBIN ERC1 ERP29 ERRFI1 ESR2 ETFB ETHE1 EXO5 EXOC3L1 EXOSC4 EXOSC5 EXT1 EZH1 FADD FADS2
FAF2 FAM131A FAM149B1 FAM161B FAM20C FAM53A FAM76B FANCI FASN FASTKD3 FASTKD4 FAT1 FAT4 FBH1 FBXL15 FBXL17 FBXL20 FBXL6 FBXO31 FBXO45 FBXO5 FBXW2 FBXW5 FBXW9 FCHSD2
FDPS FEM1B FERMT2 FIBP FKBP14 FKBP9 FLOT1 FLVCR2 FMNL3 FOSL1 FOXA3 FOXH1 FOXJ2 FOXK1 FOXK2 FOXN3 FOXQ1 FRAT1 FRAT2 FRG1 FSCN1 FTH1P16 FTL FUT4 FXR1
FYTTD1 FZD2 G0S2 GAA GADD45B GAK GARIN5B GATD1 GCN1 GDF5 GDF9 GDPD5 GEMIN4 GEMIN7 GEN1 GFAP GFUS GGA3 GGCT GGNBP2 GIT1 GLB1L GLCE GLI3 GLMN
GLUD1 GMEB2 GNE GNPTAB GNPTG GOLGA3 GOLGA4 GPAA1 GPATCH8 GPBP1 GPR137 GPT2 GRB2 GRK2 GRK4 GRK6 GSDMC GSK3B GSS GSTO2 GTF2H1 GTF2H3 GTF3A GTF3C3 GTPBP4
GXYLT1 GZF1 H1-10 H1-2 H2AC20 H2AC4 H2AX H2BC11 H2BC12 H2BC17 H2BC21 H2BC3 H2BC5 H3-3B H3C2 H3C3 H4C1 H4C8 HAUS2 HDAC2 HDAC4 HEATR5B HECTD2 HEMK2 HERPUD2
HES1 HINT1 HIPK2 HIRA HIRIP3 HM13 HMGA1 HMGA2 HMGN4 HNRNPA0 HNRNPA2B1 HNRNPAB HNRNPH3 HNRNPK HNRNPUL2 HOOK2 HPS4 HPS5 HSF1 HSP90AB1 HSP90B1 HSPA1B HSPA4 HSPA6 HSPD1
HSPE1 ICAM5 ID1 IDE IFI27L1 IFT122 IFT57 IGF2BP2 IGF2BP3 IGF2R IGHMBP2 IKZF5 IL4I1 ILF2 ILF3 ILK ILKAP IMMT IMPA2 INHA INO80 INPP5F INPP5K INSR INTS1
INVS IREB2 IRF2BP1 IRF2BP2 IRGQ ISCU ITGA3 ITGAV ITGB5 JAGN1 JMJD4 JMJD6 JRKL JUNB JUND KANSL1 KANSL3 KAT14 KBTBD2 KBTBD3 KBTBD4 KCNB1 KCNC4 KCNMB4 KCTD10
KCTD11 KCTD13 KCTD5 KDM2A KDM7A KDM8 KHDRBS3 KHK KIAA1958 KIF11 KIF21A KIF9 KIFBP KIFC2 KLC4 KLF15 KLF16 KLF7 KLHL18 KLHL32 KMT2E KMT5C KPNB1 KRABD2 KRCC1
KYAT1 LAMA3 LAPTM4A LASP1 LDLR LENG8 LETM1 LETMD1 LHB LIPA LMBRD2 LMLN LMNB1 LOXL4 LRATD2 LRCH3 LRP6 LRPAP1 LRR1 LRRC14 LRRC24 LRRC46 LRRC8A LRRC8B LRSAM1
LRTOMT LSG1 LSM14A LSM14B MAEA MAF1 MAFA MAFG MAGEF1 MAGI3 MAGOH MAK16 MAN1A2 MANBAL MANF MAP1S MAP2K2 MAP2K7 MAP3K11 MAP3K3 MAPK1IP1L MAPK8IP3 MAPKAPK5 MAPKBP1 MAT2A
MATCAP1 MAZ MBD4 MBOAT2 MBTPS1 MCM2 MCM3AP-AS1 MCOLN1 MDGA1 MDH2 MEA1 MED12L MED13 MED20 MED23 MED26 MEF2A MEF2B MEIG1 MELK MELTF MEPCE METTL21A MFSD11 MGA
MGAT5B MIF4GD MINDY1 MKRN2 MKS1 MLEC MLLT10 MLXIP MMAA MMS19 MOCS3 MOV10 MPDU1 MRPL10 MRPL12 MRPL17 MRPL21 MRPL32 MRPL36 MRPL44 MRPL49 MRPL51 MRPL53 MRPL58 MRPS18B
MRPS23 MRPS24 MRPS33 MRPS34 MRPS7 MSL2 MT2A MTBP MTCH1 MTCH2 MTERF4 MTF2 MTFR2 MTG2 MTHFS MTMR2 MTRR MUC1 MVK MXD4 MYL6 MYLIP MYNN MYO18A MYO19
MYPOP N4BP2 NAA16 NAA30 NAB2 NAIF1 NANP NANS NAPB NAPRT NAV2 NBPF1 NCAPD2 NCAPD3 NCBP2 NCOA3 NCOA5 NCOR1 NDRG1 NDST2 NDUFB1 NDUFB2 NDUFS3 NDUFS6 NDUFS7
NECAB3 NEDD1 NEK4 NEMP2 NEURL2 NFE2L1 NFE2L3 NFKBIB NFS1 NFYA NIN NIPBL NKIRAS1 NME1-NME2 NME3 NOC4L NOCT NOG NOL7 NOL9 NOP14 NOP2 NOP53 NOTCH1 NOXA1
NPAS2 NPC1 NPDC1 NPM1 NR1H3 NR2C2 NR4A3 NRP2 NSD2 NSUN2 NT5C NT5C3A NT5DC2 NT5DC3 NT5E NUCB2 NUDT16 NUDT3 NUFIP2 NUP214 NUP37 NUP62 NUP85 NUTF2 NXF1
NXPE3 OGDH OGFRL1 OMA1 OPA1 OPLAH OPRL1 ORMDL1 OSBPL1A OSBPL3 OSBPL8 OTUD1 OTULIN OVCA2 OXNAD1 OXSM P3H1 P4HB PA2G4P4 PAAF1 PABPC4 PACS1 PAF1 PAFAH1B1 PAK1
PAK2 PALS2 PANK3 PARD6A PARD6B PARP2 PARP6 PATJ PAWR PCBP1 PCBP2 PCGF2 PCGF3 PCID2 PCIF1 PCMTD2 PCNT PCNX1 PCNX3 PDCD10 PDCD5 PDCD6 PDE4A PDK1 PDK2
PDRG1 PEBP1 PELI2 PEX12 PEX3 PEX6 PFN2 PFN4 PGAM1 PGAM5 PHF1 PHF14 PHKG2 PHLDA1 PHTF1 PIDD1 PIGG PIGH PIGL PIGW PIGX PIGZ PIM1 PIP4K2A PLAG1
PLAGL2 PLCD3 PLEC PLEKHA8 PLEKHM3 PLK2 PMF1 PMS2 PNMA1 PNPT1 POFUT1 POFUT2 POLD1 POLDIP2 POLDIP3 POLG POLH POLR1A POLR2A POLR2C POLR2E POLR2H POLR2L POLR3E POMT2
PPARD PPFIA3 PPIA PPIL4 PPM1G PPM1M PPP1R12A PPP1R12C PPP1R37 PPP1R3D PPP1R9B PPP2R5A PPP4R1 PPP4R1L PPP4R3A PPP5C PPP6R1 PPWD1 PRCP PRDM10 PRDM4 PRDX2 PRELID3B PRIMPOL PRKAB1
PRKAB2 PRKCA PRKCE PRKCQ PRMT1 PRMT5 PRMT6 PRORSD1P PRUNE1 PSMA7 PSMB3 PSMC3IP PSMC4 PSMD3 PSME3 PSME4 PSMG1 PTBP1 PTDSS2 PTEN PTK2 PTK6 PTMA PTPN1 PTPN21
PTPRE PTS PUF60 PUM2 PURB PUS1 PVR PWP2 PYCR3 PYM1 PYY QTGAL RAB11A RAB21 RAB33B RAB34 RAB35 RAB3IP RAB6A RABGEF1 RABGGTB RABIF RAC3 RAD23A RAD23B
RAD9A RAD9B RAI14 RALA RALGAPB RALY RAN RAP1B RAPGEF1 RBBP4 RBKS RBM18 RBM34 RBM39 RBM45 RBM4B RBPJ RECQL4 REEP3 REL RELA RERG RETREG2 REV1 REXO1
RFC1 RFXANK RGL2 RGS9BP RHBDD1 RHOF RIC8B RIOX2 RMI1 RMND5B RNASEK RNF114 RNF126 RNF130 RNF213 RNF8 ROCK2 RP9 RPAIN RPAP2 RPAP3 RPL10A RPL12 RPL15 RPL18
RPL26L1 RPL27 RPL28 RPL36AL RPL38 RPL39L RPL5 RPLP0P2 RPP21 RPRD1B RPS11P5 RPS14 RPS15P5 RPS21 RPS5 RPS7 RPS9 RRAS RRP8 RSAD1 RSF1 RSPRY1 RTCA RTN4RL2 RTTN
RUBCN RUFY2 S100A13 SACK1D SACK1E SACM1L SAMD10 SAMD4A SAR1A SAR1B SART3 SAV1 SCAF1 SCAF11 SCAMP3 SCAMP5 SCLY SCO1 SCRIB SCRN1 SCRN2 SDC1 SDC4 SDHA SEC14L1
SEC22C SEC61A2 SEC61G SEC62 SEL1L SEMA7A SENP3 SERINC3 SERPINE2 SERPINH1 SERPINI1 SERTAD2 SESN1 SETD5 SF3B2 SFT2D1 SFXN2 SGMS1 SGPP1 SGTA SH2B3 SH2D4B SH2D6 SH3BGR SH3YL1
SHARPIN SHISA2 SHOC2 SHPK SHTN1 SIRT1 SIRT5 SIX1 SIX5 SKAP2 SKI SKP2 SLBP SLC12A2 SLC16A6 SLC17A9 SLC20A1 SLC22A15 SLC22A4 SLC25A10 SLC25A19 SLC25A22 SLC25A24 SLC25A25 SLC25A28
SLC25A32 SLC29A2 SLC2A4 SLC33A2 SLC35B1 SLC35G1 SLC38A10 SLC39A3 SLC39A7 SLC44A1 SLC52A2 SLC5A6 SLC7A6 SLC9A5 SLITRK5 SLK SMAD3 SMARCA2 SMARCA4 SMARCC2 SMARCD2 SMARCE1 SMG6 SMPD1 SMURF2
SNAI1 SNAPC1 SNAPC2 SNAPC5 SNHG11 SNRPD1 SNX14 SNX17 SNX33 SOAT1 SOCS3 SOCS4 SOS1 SOS2 SOST SP4 SPAG7 SPAG9 SPATA20 SPHK2 SPOP SPSB3 SPTY2D1 SQSTM1 SRCAP
SREK1 SRGAP1 SRP68 SRPK1 SRRD SRRM2 SRSF1 SRSF2 SRSF3 SRSF6 SS18L1 SSBP1 SSBP2 SSH1 SSH2 SSNA1 SSPN ST3GAL1 ST7L STAMBPL1 STARD10 STIP1 STK10 STK32C STT3B
STX16 SUFU SUMF2 SUV39H2 SVIL SYCE2 SYDE2 SYNGR2 SYNGR4 SYNM TACO1 TADA2A TAF10 TAF4 TAF6 TAOK1 TARBP2 TAS1R1 TBC1D16 TBC1D17 TBC1D20 TBC1D23 TBC1D5 TBCC TBL1XR1
TBX6 TBXAS1 TCF19 TCHP TCIRG1 TCTN1 TDG TEAD1 TEAD3 TENT4A TFAM TFAP2C TFPT TFRC THAP12 THAP2 THAP8 THBD THBS3 THOC6 TIGD5 TIGD7 TIMP2 TINF2 TIPARP
TK1 TKFC TLCD2 TLNRD1 TM2D3 TM4SF19 TM9SF1 TM9SF2 TM9SF3 TMED4 TMEM101 TMEM116 TMEM120B TMEM131 TMEM134 TMEM143 TMEM147 TMEM175 TMEM179B TMEM198 TMEM41A TMEM65 TMEM80 TMEM92 TMEM9B
TMPO TMSB10 TMTC3 TMX1 TNIK TNK2 TNNC2 TNRC18P2 TNS2 TOB2 TOLLIP TOMM34 TOMM6 TONSL TOP1 TP53BP2 TRA2A TRA2B TRAF2 TRAF4 TRAF6 TRAF7 TRAFD1 TRAM2 TRAPPC1
TRAPPC10 TRAPPC12 TRAPPC5 TRERF1 TRIB1 TRIB2 TRIM25 TRIM26 TRIM37 TRIM41 TRIM46 TRIM47 TRIM52 TRIM7 TRIM8 TRIP13 TRMT5 TRPC4AP TRPM7 TSEN54 TSLIG1 TSNARE1 TSPAN4 TSSC4 TSSK6
TTC13 TTC7A TTC9C TTI1 TTLL7 TUBA1C TUBB2A TUBB4B TUFT1 TULP3 TUSC2 TVP23B TWNK TWSG1 TXN TXNIP UBA2 UBE2G2 UBE2K UBE2MP1 UBE2Q1 UBE2V1 UBE2Z UBE3C UBTD1
UBTF UBXN7 UGCG UGP2 UNC13D UNC50 USP1 USP12 USP15 USP22 USP24 USP3 USP31 USP34 USP36 USP4 USP42 USP5 UTP23 UTP4 VAPA VAPB VASP VCL VDAC2
VEZF1 VPS16 VPS26B VPS26C VPS28 VPS29 VPS35 VPS37B VPS53 VRK3 VSNL1 VTI1B VWA8 WAC WARS2 WASHC4 WASL WBP2 WDFY2 WDR37 WDR45B WDR53 WDR54 WDR62 WDR74
WDR81 WDR89 WDR90 WFDC3 WIPI2 WNK1 WTAP WWC2 XPOT XRN2 YAP1 YARS2 YIF1A YME1L1 YWHAG YWHAQ ZBTB1 ZBTB11 ZBTB12 ZBTB25 ZBTB35 ZBTB39 ZBTB4 ZBTB45 ZBTB5
ZC2HC1C ZC3H10 ZC3H3 ZC3H6 ZCCHC8 ZCWPW1 ZDHHC16 ZDHHC3 ZER1 ZFAND3 ZFAT ZFP2 ZFP30 ZFP36L1 ZFPL1 ZFR ZFTRAF1 ZFYVE21 ZFYVE27 ZGPAT ZHX1 ZMAT3 ZMIZ1 ZMYND19 ZMYND8
ZNF114 ZNF133 ZNF146 ZNF18 ZNF207 ZNF236 ZNF248 ZNF250 ZNF251 ZNF296 ZNF3 ZNF319 ZNF335 ZNF34 ZNF410 ZNF446 ZNF490 ZNF512B ZNF517 ZNF526 ZNF527 ZNF565 ZNF576 ZNF579 ZNF580
ZNF583 ZNF594 ZNF639 ZNF653 ZNF696 ZNF7 ZNF706 ZNF75A ZNF76 ZNF767P ZNF768 ZNF770 ZNF775 ZNF783 ZNF787 ZNF812P ZNFX1 ZNHIT2 ZSWIM1 ZSWIM3 ZSWIM7 ZWINT ZZZ3

Experiment (factor, PMID, method, cell type, species): DACH1 20351289 CHIPSEQ MDAMB231 HUMAN
